# Colon cancer

Organism: Homo sapiens
Source: Human Phenotype Ontology gene annotations

Genes with this phenotype in their diseases (60):
- AKT1 (AKT serine/threonine kinase 1): colorectal cancer (OMIM:114500)
- APC (APC regulator of Wnt signaling pathway): colorectal cancer (OMIM:114500); 5q22 microdeletion syndrome (ORPHA:261584, occasional); Attenuated familial adenomatous polyposis (ORPHA:220460, frequent); 3 more
- AURKA (aurora kinase A): colorectal cancer (OMIM:114500)
- AXIN2 (axin 2): colorectal cancer (OMIM:114500); AXIN2-related polyposis (ORPHA:401911, occasional); oligodontia-cancer predisposition syndrome (OMIM:608615, 1/5)
- BAX (BCL2 associated X, apoptosis regulator): colorectal cancer (OMIM:114500)
- BMPR1A (bone morphogenetic protein receptor type 1A): juvenile polyposis syndrome (OMIM:174900, 20%); Hereditary mixed polyposis syndrome (ORPHA:157794, frequent); polyposis syndrome, hereditary mixed, 2 (OMIM:610069)
- BRAF (B-Raf proto-oncogene, serine/threonine kinase): colorectal cancer (OMIM:114500)
- BRCA1 (BRCA1 DNA repair associated): Familial pancreatic carcinoma (ORPHA:1333, occasional)
- BRCA2 (BRCA2 DNA repair associated): Familial pancreatic carcinoma (ORPHA:1333, occasional)
- BUB1 (BUB1 mitotic checkpoint serine/threonine kinase): colorectal cancer (OMIM:114500); Mosaic variegated aneuploidy syndrome (ORPHA:1052, occasional)
- BUB1B (BUB1 mitotic checkpoint serine/threonine kinase B): colorectal cancer (OMIM:114500); Mosaic variegated aneuploidy syndrome (ORPHA:1052, occasional)
- BUB3 (BUB3 mitotic checkpoint protein): Mosaic variegated aneuploidy syndrome (ORPHA:1052, occasional)
- C1S (complement C1s): Ehlers-Danlos syndrome, periodontal type 2 (OMIM:617174, 2/36)
- CCND1 (cyclin D1): colorectal cancer (OMIM:114500)
- CDKN2A (cyclin dependent kinase inhibitor 2A): Li-Fraumeni syndrome (ORPHA:524, very rare); Familial pancreatic carcinoma (ORPHA:1333, occasional)
- CEP57 (centrosomal protein 57): Mosaic variegated aneuploidy syndrome (ORPHA:1052, occasional)
- CHEK2 (checkpoint kinase 2): Li-Fraumeni syndrome (ORPHA:524, very rare)
- CTNNB1 (catenin beta 1): colorectal cancer (OMIM:114500)
- DCC (DCC netrin 1 receptor): colorectal cancer (OMIM:114500)
- DLC1 (DLC1 Rho GTPase activating protein): colorectal cancer (OMIM:114500)
- EP300 (EP300 lysine acetyltransferase): colorectal cancer (OMIM:114500)
- EPCAM (epithelial cell adhesion molecule): Lynch syndrome (ORPHA:144, frequent); Lynch syndrome 8 (OMIM:613244, 2/10)
- FGFR3 (fibroblast growth factor receptor 3): colorectal cancer (OMIM:114500)
- FLCN (folliculin): colorectal cancer (OMIM:114500); Birt-Hogg-Dube syndrome 1 (OMIM:135150, 2/51)
- FOXE1 (forkhead box E1): Familial papillary or follicular thyroid carcinoma (ORPHA:319487, occasional)
- GREM1 (gremlin 1, DAN family BMP antagonist): Hereditary mixed polyposis syndrome (ORPHA:157794, frequent)
- HABP2 (hyaluronan binding protein 2): Familial papillary or follicular thyroid carcinoma (ORPHA:319487, occasional)
- KRAS (KRas proto-oncogene, GTPase): Lynch syndrome (ORPHA:144, frequent); Familial pancreatic carcinoma (ORPHA:1333, occasional)
- MBD4 (methyl-CpG binding domain 4, DNA glycosylase): tumor predisposition syndrome 2 (OMIM:619975, 1/8)
- MCC (MCC regulator of Wnt signaling pathway): colorectal cancer (OMIM:114500)
- MDM2 (MDM2 proto-oncogene): Li-Fraumeni syndrome (ORPHA:524, very rare)
- MINPP1 (multiple inositol-polyphosphate phosphatase 1): Familial papillary or follicular thyroid carcinoma (ORPHA:319487, occasional)
- MLH1 (mutL homolog 1): Muir-Torre syndrome (OMIM:158320, 2/3); Lynch syndrome (ORPHA:144, frequent)
- MLH3 (mutL homolog 3): colorectal cancer (OMIM:114500)
- MSH2 (mutS homolog 2): Muir-Torre syndrome (OMIM:158320, 2/3); mismatch repair cancer syndrome 2 (OMIM:619096); Lynch syndrome (ORPHA:144, frequent)
- MSH3 (mutS homolog 3): MSH3-related polyposis (ORPHA:480536, frequent)
- MSH6 (mutS homolog 6): mismatch repair cancer syndrome 3 (OMIM:619097, 1/2); Lynch syndrome (ORPHA:144, frequent)
- MUTYH (mutY DNA glycosylase): familial adenomatous polyposis 2 (OMIM:608456, 5/12)
- NF1 (neurofibromin 1): neurofibromatosis type 1 (OMIM:162200, 1/148)
- NRAS (NRAS proto-oncogene, GTPase): colorectal cancer (OMIM:114500)
- NTHL1 (nth like DNA glycosylase 1): NTHL1-related polyposis (ORPHA:454840, frequent); familial adenomatous polyposis 3 (OMIM:616415, 4/7)
- PALB2 (partner and localizer of BRCA2): Familial pancreatic carcinoma (ORPHA:1333, occasional)
- PALLD (palladin, cytoskeletal associated protein): Familial pancreatic carcinoma (ORPHA:1333, occasional)
- PDGFRL (platelet derived growth factor receptor like): colorectal cancer (OMIM:114500)
- PIK3CA (phosphatidylinositol-4,5-bisphosphate 3-kinase catalytic subunit alpha): colorectal cancer (OMIM:114500); Lynch syndrome (ORPHA:144, frequent)
- PLA2G2A (phospholipase A2 group IIA): colorectal cancer (OMIM:114500)
- PMS1 (PMS1 homolog 1, mismatch repair system component): Lynch syndrome (ORPHA:144, frequent)
- PMS2 (PMS1 homolog 2, mismatch repair system component): Lynch syndrome (ORPHA:144, frequent); mismatch repair cancer syndrome 4 (OMIM:619101)
- PTPN12 (protein tyrosine phosphatase non-receptor type 12): colorectal cancer (OMIM:114500)
- PTPRJ (protein tyrosine phosphatase receptor type J): colorectal cancer (OMIM:114500)
- RABL3 (RAB, member of RAS oncogene family like 3): Familial pancreatic carcinoma (ORPHA:1333, occasional)
- RAD54B (RAD54 homolog B): colorectal cancer (OMIM:114500)
- RPS19 (ribosomal protein S19): Diamond-Blackfan anemia 1 (OMIM:105650, 2/10)
- SMAD4 (SMAD family member 4): juvenile polyposis syndrome (OMIM:174900, 20%); Familial pancreatic carcinoma (ORPHA:1333, occasional)
- SMAD7 (SMAD family member 7): colorectal cancer, susceptibility to, 3 (OMIM:612229)
- SRC (SRC proto-oncogene, non-receptor tyrosine kinase): colorectal cancer (OMIM:114500)
- TGFBR2 (transforming growth factor beta receptor 2): Lynch syndrome (ORPHA:144, frequent)
- TLR2 (toll like receptor 2): colorectal cancer (OMIM:114500)
- TP53 (tumor protein p53): colorectal cancer (OMIM:114500); Li-Fraumeni syndrome (OMIM:151623); Li-Fraumeni syndrome (ORPHA:524, very rare); 1 more
- TRIP13 (thyroid hormone receptor interactor 13): Mosaic variegated aneuploidy syndrome (ORPHA:1052, occasional)

Identifier: HP:0003003
Parent terms: is a Neoplasm of the colon
